Organism: Mus musculus
Source: miEAA, miRPathDB GO Biological process mature

microRNAs (3):
mmu-miR-1a-3p, mmu-miR-206-3p, mmu-miR-222-3p

microRNA set: muscle cell apoptotic process
